Kinase: CSNK1A1 (casein kinase 1 alpha 1)
Species: Homo sapiens
Database: KEA3, mentha library
Content: binding partners from mentha

Interacting proteins (123):
- ACACA (acetyl-CoA carboxylase alpha)
- ACTA1 (actin alpha 1, skeletal muscle)
- ADAP1 (ArfGAP with dual PH domains 1)
- ARHGAP22 (Rho GTPase activating protein 22)
- ATOH1 (atonal bHLH transcription factor 1)
- AXIN1 (axin 1)
- BACH1 (BTB domain and CNC homolog 1)
- BCL10 (BCL10 immune signaling adaptor)
- BCR (BCR activator of RhoGEF and GTPase)
- BTRC (beta-transducin repeat containing E3 ubiquitin protein ligase)
- CARD11 (caspase recruitment domain family member 11)
- CBY1 (chibby 1, beta catenin antagonist)
- CDC25A (cell division cycle 25A)
- CDH1 (cadherin 1)
- CEP128 (centrosomal protein 128)
- CEP135 (centrosomal protein 135)
- CEP170 (centrosomal protein 170)
- CGN (cingulin)
- CHRM3 (cholinergic receptor muscarinic 3)
- CLTC (clathrin heavy chain)
- COPS5 (COP9 signalosome subunit 5)
- CPSF6 (cleavage and polyadenylation specific factor 6)
- CRBN (cereblon)
- CSNK1D (casein kinase 1 delta)
- CSNK1E (casein kinase 1 epsilon)
- DBR1 (debranching RNA lariats 1)
- DENND4C (DENN domain containing 4C)
- DNAAF10 (dynein axonemal assembly factor 10)
- DYNLL1 (dynein light chain LC8-type 1)
- DYNLL2 (dynein light chain LC8-type 2)
- E2F1 (E2F transcription factor 1)
- ECH1 (enoyl-CoA hydratase 1)
- EGLN3 (egl-9 family hypoxia inducible factor 3)
- ELAVL1 (ELAV like RNA binding protein 1)
- EPM2AIP1 (EPM2A interacting protein 1)
- ERF (ETS2 repressor factor)
- ETF1 (eukaryotic translation termination factor 1)
- FAM170A (family with sequence similarity 170 member A)
- GAPVD1 (GTPase activating protein and VPS9 domains 1)
- GIGYF1 (GRB10 interacting GYF protein 1)
- GLI3 (GLI family zinc finger 3)
- GNB2 (G protein subunit beta 2)
- GTSE1 (G2 and S-phase expressed 1)
- HERC1 (HECT and RLD domain containing E3 ubiquitin protein ligase family member 1)
- HMGB1 (high mobility group box 1)
- HMGB2 (high mobility group box 2)
- HMMR (hyaluronan mediated motility receptor)
- HNRNPC (heterogeneous nuclear ribonucleoprotein C)
- HSP90AA1 (heat shock protein 90 alpha family class A member 1)
- HSP90AB1 (heat shock protein 90 alpha family class B member 1)
- HSPA4 (heat shock protein family A (Hsp70) member 4)
- ITGA4 (integrin subunit alpha 4)
- JUN (Jun proto-oncogene, AP-1 transcription factor subunit)
- KCTD3 (potassium channel tetramerization domain containing 3)
- KIF13B (kinesin family member 13B)
- KPNA1 (karyopherin subunit alpha 1)
- KPNA2 (karyopherin subunit alpha 2)
- KSR1 (kinase suppressor of ras 1)
- LRP5 (LDL receptor related protein 5)
- LRP6 (LDL receptor related protein 6)
- LRRK2 (leucine rich repeat kinase 2)
- MALT1 (MALT1 paracaspase)
- MAPT (microtubule associated protein tau)
- MDM2 (MDM2 proto-oncogene)
- MDM4 (MDM4 regulator of p53)
- MYO18A (myosin XVIIIA)
- MZT2A (mitotic spindle organizing protein 2A)
- MZT2B (mitotic spindle organizing protein 2B)
- NFATC3 (nuclear factor of activated T cells 3)
- NFKBIA (NFKB inhibitor alpha)
- NIN (ninein)
- NTRK1 (neurotrophic receptor tyrosine kinase 1)
- OCLN (occludin)
- PCM1 (pericentriolar material 1)
- PDE4D (phosphodiesterase 4D)
- PHLPP1 (PH domain and leucine rich repeat protein phosphatase 1)
- PIP5K1A (phosphatidylinositol-4-phosphate 5-kinase type 1 alpha)
- PLEKHA7 (pleckstrin homology domain containing A7)
- POTEC (POTE ankyrin domain family member C)
- PPP1CC (protein phosphatase 1 catalytic subunit gamma)
- PPP1R14A (protein phosphatase 1 regulatory inhibitor subunit 14A)
- PPP2CA (protein phosphatase 2 catalytic subunit alpha)
- PRKD2 (protein kinase D2)
- PTBP3 (polypyrimidine tract binding protein 3)
- RASAL2 (RAS protein activator like 2)
- RCC1 (regulator of chromosome condensation 1)
- RIPK4 (receptor interacting serine/threonine kinase 4)
- RPA1 (replication protein A1)
- RPA2 (replication protein A2)
- RPA3 (replication protein A3)
- SACK1B (scaffolding CK1 anchoring protein B)
- SACK1D (scaffolding CK1 anchoring protein D)
- SACK1G (scaffolding CK1 anchoring protein G)
- SACK1H (scaffolding CK1 anchoring protein H)
- SEC13 (SEC13 homolog, nuclear pore and COPII component)
- SEC16A (SEC16 homolog A, endoplasmic reticulum export factor)
- SEC23B (SEC23 homolog B, COPII component)
- SH3KBP1 (SH3 domain containing kinase binding protein 1)
- SIK2 (salt inducible kinase 2)
- SNCA (synuclein alpha)
- SNX22 (sorting nexin 22)
- SNX24 (sorting nexin 24)
- SQSTM1 (sequestosome 1)
- SSMEM1 (serine rich single-pass membrane protein 1)
- SYT11 (synaptotagmin 11)
- SYT9 (synaptotagmin 9)
- TEX264 (testis expressed 264, ER-phagy receptor)
- TIAM1 (TIAM Rac1 associated GEF 1)
- TNFRSF1B (TNF receptor superfamily member 1B)
- TP53 (tumor protein p53)
- TTC9C (tetratricopeptide repeat domain 9C)
- TUBA1A (tubulin alpha 1a)
- UNC45A (unc-45 myosin chaperone A)
- USP34 (ubiquitin specific peptidase 34)
- VCAM1 (vascular cell adhesion molecule 1)
- WEE1 (WEE1 G2 checkpoint kinase)
- XRCC6 (X-ray repair cross complementing 6)
- YWHAE (tyrosine 3-monooxygenase/tryptophan 5-monooxygenase activation protein epsilon)
- YWHAH (tyrosine 3-monooxygenase/tryptophan 5-monooxygenase activation protein eta)
- YWHAZ (tyrosine 3-monooxygenase/tryptophan 5-monooxygenase activation protein zeta)
- ZBTB21 (zinc finger and BTB domain containing 21)
- ZDBF2 (zinc finger DBF-type containing 2)
- ZNF618 (zinc finger protein 618)
